Organism: Schizosaccharomyces pombe
Source: Gene Ontology annotations
Aspect: molecular function
Evidence codes: IBA biological aspect of ancestor; IEA electronic annotation; IMP mutant phenotype

Genes annotated directly (1):
- fba1: enables, IMP (part of canonical glycolysis) PMID:39378339; IEA; IBA

GO term: fructose-bisphosphate aldolase activity
Catalysis of the reaction: beta-D-fructose 1,6-bisphosphate = D-glyceraldehyde 3-phosphate + dihydroxyacetone phosphate.
Identifier: GO:0004332
Parent terms: is a aldehyde-lyase activity
